Organism: Homo sapiens
Source: Enrichr library Enrichr Libraries Most Popular Genes
Set type: genes that appear most often in gene set libraries or data types
Resource: http://amp.pharm.mssm.edu/Enrichr

Up-regulated or higher (104):
- ADRA2B (adrenoceptor alpha 2B)
- ARHGAP5 (Rho GTPase activating protein 5)
- ARL10 (ARF like GTPase 10)
- ASB4 (ankyrin repeat and SOCS box containing 4)
- AVP (arginine vasopressin)
- BAIAP3 (BAI1 associated protein 3)
- BNC2 (basonuclin zinc finger protein 2)
- CALCB (calcitonin related polypeptide beta)
- CALCR (calcitonin receptor)
- CARTPT (CART prepropeptide)
- CAST (calpastatin)
- CD83 (CD83 molecule)
- CDHR4 (cadherin related family member 4)
- CHRM5 (cholinergic receptor muscarinic 5)
- CNKSR3 (CNKSR family member 3)
- CREBZF (CREB/ATF bZIP transcription factor)
- DDC (dopa decarboxylase)
- DRD2 (dopamine receptor D2)
- DYNC2H1 (dynein cytoplasmic 2 heavy chain 1)
- ECEL1 (endothelin converting enzyme like 1)
- ELF4 (E74 like ETS transcription factor 4)
- EN1 (engrailed homeobox 1)
- ESR1 (estrogen receptor 1)
- ESRRB (estrogen related receptor beta)
- ESYT1 (extended synaptotagmin 1)
- FBXO10 (F-box protein 10)
- FOLR1 (folate receptor alpha)
- FRMPD2 (FERM and PDZ domain containing 2)
- GABRG1 (gamma-aminobutyric acid type A receptor subunit gamma1)
- GABRQ (gamma-aminobutyric acid type A receptor subunit theta)
- GAD2 (glutamate decarboxylase 2)
- GAL (galanin and GMAP prepropeptide)
- GALR1 (galanin receptor 1)
- GBX2 (gastrulation brain homeobox 2)
- GHRH (growth hormone releasing hormone)
- GNG13 (G protein subunit gamma 13)
- GPC3 (glypican 3)
- GPR101 (G protein-coupled receptor 101)
- GPX3 (glutathione peroxidase 3)
- GRIN2D (glutamate ionotropic receptor NMDA type subunit 2D)
- GRM3 (glutamate metabotropic receptor 3)
- GSDMD (gasdermin D)
- HMX1 (H6 family homeobox 1)
- ICMT (isoprenylcysteine carboxyl methyltransferase)
- IGSF10 (immunoglobulin superfamily member 10)
- IL33R (interleukin 33 receptor)
- IRAG1 (inositol 1,4,5-triphosphate receptor associated 1)
- ISL1 (ISL LIM homeobox 1)
- ITPR3 (inositol 1,4,5-trisphosphate receptor type 3)
- KCNJ13 (potassium inwardly rectifying channel subfamily J member 13)
- KITLG (KIT ligand)
- LEF1 (lymphoid enhancer binding factor 1)
- LHX1 (LIM homeobox 1)
- MAGEL2 (MAGE family member L2)
- MAOB (monoamine oxidase B)
- MESD (mesoderm development LRP chaperone)
- MYL4 (myosin light chain 4)
- NENF (neudesin neurotrophic factor)
- NGB (neuroglobin)
- NTN1 (netrin 1)
- NTNG1 (netrin G1)
- NTRK1 (neurotrophic receptor tyrosine kinase 1)
- NUPR1 (nuclear protein 1, transcriptional regulator)
- OTP (orthopedia homeobox)
- OTX2 (orthodenticle homeobox 2)
- OXT (oxytocin/neurophysin I prepropeptide)
- PAK5 (p21 (RAC1) activated kinase 5)
- PAX6 (paired box 6)
- PDE7B (phosphodiesterase 7B)
- PEG10 (paternally expressed 10)
- PIGL (phosphatidylinositol glycan anchor biosynthesis class L)
- PITX2 (paired like homeodomain 2)
- PLB1 (phospholipase B1)
- PLCD4 (phospholipase C delta 4)
- PLEKHG1 (pleckstrin homology and RhoGEF domain containing G1)
- PMCH (pro-melanin concentrating hormone)
- PPL (periplakin)
- PRKCD (protein kinase C delta)
- PRMT2 (protein arginine methyltransferase 2)
- RAMP3 (receptor activity modifying protein 3)
- RCN1 (reticulocalbin 1)
- RGS16 (regulator of G protein signaling 16)
- RORB (RAR related orphan receptor B)
- SDC2 (syndecan 2)
- SLC10A4 (solute carrier family 10 member 4)
- SLC18A2 (solute carrier family 18 member A2)
- SLC18A3 (solute carrier family 18 member A3)
- SLC6A16 (solute carrier family 6 member 16)
- SLITRK6 (SLIT and NTRK like family member 6)
- SOSTDC1 (sclerostin domain containing 1)
- STK17B (serine/threonine kinase 17b)
- SYT9 (synaptotagmin 9)
- TAC3 (tachykinin precursor 3)
- TACR1 (tachykinin receptor 1)
- TACR3 (tachykinin receptor 3)
- TCF7L2 (transcription factor 7 like 2)
- TH (tyrosine hydroxylase)
- TM4SF20 (transmembrane 4 L six family member 20)
- TNNT1 (troponin T1, slow skeletal type)
- TPH2 (tryptophan hydroxylase 2)
- VANGL1 (VANGL planar cell polarity protein 1)
- VIPR2 (vasoactive intestinal peptide receptor 2)
- XPNPEP2 (X-prolyl aminopeptidase 2)
- YBEY (ybeY metalloendoribonuclease)

Down-regulated or lower (102):
ABHD4, ADAM11, ADIPOR2, ALG3, AMY2B, ANKRD24, ARHGEF40, ARPC2, ASTN1, ATP13A4, BEND6, BTD, CACHD1, CALB2, CBX7, CDK5, CLIC6, COL15A1, DLK1, DNAJB4, DSCAM, EBF3, ECE2, EDDM3B, EHD2,
ENOX1, EXOSC4, GABRQ, GKAP1, GLO1, GLRA1, GPS1, GRB10, GTF2A1, GTF3C5, HPCAL4, HTR2C, ITIH3, JAM2, JUND, KLK6, LDLR, LGALS8, LHX5, LRIG1, LTBP3, MAG, MID1, MMP7, MPND,
MRPS12, MRPS23, MSL1, MYC, NCK2, NUAK1, ORC3, OSGEP, PAPPA2, PCDHA7, PDZD4, PEG10, PLA2G7, PLCB4, PPRC1, PRKCA, PRR5L, PSMD8, RC3H1, REC8, RESP18, RET, RPS24, SELENOP, SERPINB1,
SLC17A6, SLC5A3, SLC6A11, SLC6A9, SLC8A3, SNRNP70, SPARC, SRBD1, SRSF11, SYT4, TACR3, TFAP2D, TFPI, TMEM119, TPPP3, UGGT2, UNC5D, VAT1L, YAP1, ZCCHC12, ZDHHC20, ZFHX3, ZNF423, ZNF521, ZNF608,
ZNF644, ZNF7

Gene set: Allen Brain Atlas
